Organism: Xenopus laevis
Source: Gene Ontology annotations
Aspect: biological process
Evidence codes: IEA electronic annotation; ISS sequence or structural similarity

Genes annotated directly (4):
- has1.S: acts upstream of or within, IEA
- has2.L: acts upstream of or within, IEA
- has2.S: acts upstream of or within, ISS; IEA
- has3.S: acts upstream of or within, IEA

GO term: hyaluronan biosynthetic process
The chemical reactions and pathways resulting in the formation of hyaluronan, the naturally occurring anionic form of hyaluronic acid. Hyaluronan is a type of non-sulfated glycosaminoglycan composed of the repeating disaccharide unit beta(1,4)-D-glucuronic acid-beta(1,3)-N-acetyl-D-glucosamine.
Identifier: GO:0030213
Synonyms: hyaluronan anabolism; hyaluronan biosynthesis; hyaluronan formation; hyaluronan synthesis
Parent terms: is a glycosaminoglycan biosynthetic process; is a hyaluronan metabolic process
